RSAD2 (Homo sapiens): relations recorded in curated interaction databases

RSAD2 interacts with APOC1 (IntAct/BioGRID) [PMID 32296183]; APOC2 (BioGRID) [PMID 32296183]; APOC4 (IntAct/BioGRID) [PMID 32296183]; CIAO1 (IntAct/BioGRID) [PMID 24245804, 28615450]; CIAO2A (BioGRID) [PMID 28615450]; CIAO2B (BioGRID) [PMID 28615450]; HAT1 (BioGRID) [PMID 31812350]; IRAK1 (BioGRID) [PMID 30872404, 31921110]; LGALS9 (BioGRID) [PMID 35087074]; MMS19 (BioGRID) [PMID 28615450]; OR2C1 (BioGRID) [PMID 33961781]; RABGAP1L (BioGRID) [PMID 33961781]; RANBP2 (BioGRID) [PMID 31812350]; RHBDD2 (IntAct/BioGRID) [PMID 32296183]; RNF187 (BioGRID) [PMID 31812350]; RPN2 (BioGRID) [PMID 31812350]; SCNM1 (IntAct/BioGRID) [PMID 26186194, 28514442, 33961781]; TRAF6 (BioGRID) [PMID 30872404, 31921110, 33779167]; UBAC1 (IntAct/BioGRID) [PMID 26186194, 28514442, 33961781]; UBE3A (BioGRID) [PMID 31812350]; UBE3C (BioGRID) [PMID 31812350]; UBE4A (BioGRID) [PMID 31812350]; VAPA (IntAct) [PMID 21957124, 22045669]; VPS13C (BioGRID) [PMID 33961781].